# GO0032348 negative regulation of aldosterone biosynthetic process

Organism: Mus musculus
Source: miEAA, miRWalk GO mature

microRNAs (4):
- mmu-miR-223-3p
- mmu-miR-324-3p
- mmu-miR-541-5p
- mmu-miR-9-5p
